Organism: Mus musculus
Source: miEAA, miRPathDB GO Biological process mature

microRNAs (6):
mmu-miR-125b-2-3p mmu-miR-148a-3p mmu-miR-148b-3p mmu-miR-201-5p mmu-miR-1960 mmu-miR-152-3p

microRNA set: heart valve morphogenesis
